Relations of Homo sapiens WNT16 in MSigDB transcription factor motif sets, through Pathway Commons

WNT16 has its expression controlled by GATA1; GATA4; NF1; NKX2-1; TCF3.